Disease: Congenital Heart Defects, Multiple Types, 4
Species: Rattus norvegicus
Database: Rat Genome Database disease ontology annotations
Identifier: DOID:9002809
Synonyms: CHTD4; multiple types of congenital heart defects 4
Parent terms: is a Congenital Heart Defects, Multiple Types
Evidence codes: ISO sequence orthology

Genes annotated directly (4):
- Bmp7 (bone morphogenetic protein 7): ISO from ClinVar
- Xirp2 (xin actin-binding repeat containing 2): ISO from ClinVar PMID:25741868
- Nr2f2 (nuclear receptor subfamily 2, group F, member 2): ISO from OMIM; ISO from ClinVar PMID:10215630
- Creld1 (CRELD disulfide isomerase 1): ISO from ClinVar
